GO term: oligopeptide transmembrane transport
Species: Candida tropicalis MYA-3404
Database: Gene Ontology annotations
Description: The process in which an oligopeptide is transported across a membrane. Oligopeptides are molecules that contain a small number (2 to 20) of amino-acid residues connected by peptide linkages.
Identifier: GO:0035672
Synonyms: oligopeptide membrane transport
Parent terms: is a oligopeptide transport; is a transmembrane transport
Child terms with annotated genes: dipeptide transmembrane transport (1); tripeptide transmembrane transport (1); oligopeptide import across plasma membrane (1)
Aspect: biological process
Evidence codes: IEA electronic annotation

Genes annotated directly (3):
- CTRG_00918 (uncharacterized protein): acts upstream of or within, IEA
- OPT1 (oligopeptide transporter): acts upstream of or within, IEA
- CTRG_06219 (uncharacterized protein): acts upstream of or within, IEA

Further genes annotated to more specific terms (2):
CTRG_01908, OPT7
